# NONMMUG012332

Organism: Mus musculus
Source: miEAA, NPInter mature

microRNAs (7):
- mmu-miR-135a-5p
- mmu-miR-135b-5p
- mmu-miR-3064-5p
- mmu-miR-335-5p
- mmu-miR-744-5p
- mmu-miR-7a-5p
- mmu-miR-7b-5p
